GO term: regulation of calcium-mediated signaling
Species: Pseudomonas aeruginosa PAO1
Database: Gene Ontology annotations
Description: Any process that modulates the frequency, rate or extent of calcium-mediated signaling, the process in which a cell uses calcium ions to convert an extracellular signal into a response.
Identifier: GO:0050848
Synonyms: regulation of calcium-mediated signalling
Parent terms: is a regulation of intracellular signal transduction
Regulates: regulates calcium-mediated signaling
Aspect: biological process
Evidence codes: IMP mutant phenotype

Genes annotated directly (1):
- pilA (type 4 fimbrial protein PilA): involved in, IMP PMID:23266901
